Disease: Adenylosuccinate lyase deficiency
Species: Homo sapiens
Database: Orphanet rare diseases and associated genes
Description: A disorder of purine metabolism characterized by intellectual disability, psychomotor delay and/or regression, seizures, and autistic features.
Identifier: ORPHA:46
Parent terms: is a Disorder of purine metabolism; is a Neurometabolic disease; is a Rare disease with autism; is a Other metabolic disease with epilepsy; is a Rare syndromic intellectual disability without multiple congenital anomalies/dysmorphic syndrome

Associated genes (1):
- ADSL (adenylosuccinate lyase): disease-causing germline mutation(s), PMID:18524658
